GO term: chromosome organization
Species: Mus musculus
Database: Gene Ontology annotations
Description: A process that is carried out at the cellular level that results in the assembly, arrangement of constituent parts, or disassembly of chromosomes, structures composed of a very long molecule of DNA and associated proteins that carries hereditary information. This term covers covalent modifications at the molecular level as well as spatial relationships among the major components of a chromosome.
Identifier: GO:0051276
Synonyms: chromosome organisation; DNA condensation
Parent terms: is a organelle organization
Child terms with annotated genes: nucleotide-excision repair, DNA damage recognition (1); sister chromatid segregation (149); transcription-dependent tethering of RNA polymerase II gene DNA at nuclear periphery (8); sister chromatid cohesion (46); chromosome condensation (40); telomere organization (103); maintenance of DNA repeat elements (5); kinetochore organization (29); chromosome organization involved in meiotic cell cycle (81); synaptonemal complex organization (31); DNA conformation change (18); broken chromosome clustering (2)
Aspect: biological process
Further genes annotated only to more specific terms: 380
Evidence codes: IBA biological aspect of ancestor; IDA direct assay; IEA electronic annotation; IGI genetic interaction; IMP mutant phenotype; ISO sequence orthology; ISS sequence or structural similarity; TAS traceable author statement

Genes annotated directly (46):
- Banf2 (BANF family member 2): involved in, IBA
- Mta2 (metastasis-associated gene family, member 2): acts upstream of or within, TAS PMID:10444591
- Nudt16 (nudix hydrolase 16): acts upstream of or within, IGI with Itpa (occurs in fibroblast) PMID:20081199
- H2al1a (H2A histone family member L1A): acts upstream of or within, IDA PMID:17261847 | involved in, IEA
- Yy1 (YY1 transcription factor): involved in, IMP PMID:18026119
- Itpa (inosine triphosphatase (nucleoside triphosphate pyrophosphatase)): acts upstream of or within, IMP (occurs in fibroblast) PMID:20081199
- Npr2 (natriuretic peptide receptor 2): involved in, IMP PMID:22696190
- Brca2 (breast cancer 2, early onset): acts upstream of or within, IMP PMID:16859999; IMP PMID:9660919
- Pelo (pelota mRNA surveillance and ribosome rescue factor): acts upstream of or within, IMP PMID:12556505
- Trp53 (transformation related protein 53): acts upstream of or within, IGI with Pot1b PMID:17053789; IGI with Pot1a PMID:17053789; IGI with Apc (occurs in intestine) PMID:17200209
- Suv39h1 (suppressor of variegation 3-9 1): acts upstream of or within, TAS PMID:11094092
- Asb7 (ankyrin repeat and SOCS box-containing 7): acts upstream of or within, IMP PMID:33251222
- Ctc1 (CTS telomere maintenance complex component 1): acts upstream of or within, IMP PMID:22531781
- Pum2 (pumilio RNA-binding family member 2): involved in, IDA PMID:30735131
- Rad50 (RAD50 double strand break repair protein): acts upstream of or within, IMP PMID:19001091 | involved in, IEA
- Blm (Bloom syndrome, RecQ like helicase): acts upstream of or within, IMP (occurs in reticulocyte; occurs in blood) PMID:15450411; IMP (occurs in fibroblast) PMID:9808625
- Rb1 (RB transcriptional corepressor 1): involved in, IEA; ISO
- Zfp830 (zinc finger protein 830): acts upstream of or within, IMP PMID:23213458
- Pot1b (protection of telomeres 1B): acts upstream of or within, IDA PMID:17053789; IGI with Pot1a PMID:17053789; IGI with Trp53 PMID:17053789; IMP PMID:17053789
- Ercc1 (excision repair cross-complementing rodent repair deficiency, complementation group 1): acts upstream of or within, IMP (occurs in fibroblast) PMID:15199134
- Smarcc1 (SWI/SNF related BAF chromatin remodeling complex subunit C1): acts upstream of or within, TAS PMID:11604513
- Atr (ataxia telangiectasia and Rad3 related): acts upstream of or within, IMP PMID:10691732
- Cenpt (centromere protein T): involved in, ISS; IEA; ISO
- Rpa1 (replication protein A1): acts upstream of or within, IMP PMID:15965476
- Lig4 (ligase IV, DNA, ATP-dependent): acts upstream of or within, IGI with Rad54l PMID:15175260
- Bnc1 (basonuclin zinc finger protein 1): acts upstream of or within, IMP (occurs in early embryonic cell (metazoa)) PMID:16624857
- Cenpw (centromere protein W): involved in, ISS; ISO
- H2al2a (H2A histone family member L2A): acts upstream of or within, IDA PMID:17261847 | involved in, IEA
- Gtf2b (general transcription factor IIB): involved in, IMP PMID:24244602
- Rad51d (RAD51 paralog D): acts upstream of or within, IMP PMID:15781618; IMP PMID:20813759
- Apc (APC, WNT signaling pathway regulator): acts upstream of or within, IGI with Trp53 (occurs in intestine) PMID:17200209; IMP (occurs in intestine) PMID:17200209
- Nppc (natriuretic peptide type C): involved in, IMP PMID:22696190
- Topbp1 (topoisomerase (DNA) II binding protein 1): involved in, ISS; IEA; ISO
- Cip2a (cell proliferation regulating inhibitor of protein phosphatase 2A): involved in, ISS; ISO
- Sfpq (splicing factor proline/glutamine rich (polypyrimidine tract binding protein associated)): acts upstream of or within, IMP PMID:20813759
- Zmpste24 (zinc metallopeptidase, STE24): acts upstream of or within, IMP PMID:15980864
- Myc (Myc proto-oncogene, bHLH transcription factor): involved in, ISS; ISO
- Firre (functional intergenic repeating RNA element): acts upstream of or within, IMP PMID:31723143
- Rad54l (RAD54 like (S. cerevisiae)): acts upstream of or within, IGI with Lig4 PMID:15175260
- Cdca8 (cell division cycle associated 8): involved in, IEA; ISO
- Gem (GTP binding protein overexpressed in skeletal muscle): involved in, IEA; ISO
- H2bc1 (H2B clustered histone 1): acts upstream of or within, IDA PMID:17261847
- Mre11a (MRE11A homolog A, double strand break repair nuclease): acts upstream of or within, IMP (occurs in fibroblast) PMID:14690604 | involved in, IMP PMID:18854157
- Banf1 (BAF nuclear assembly factor 1): involved in, IBA
- Dclre1c (DNA cross-link repair 1C): acts upstream of or within, IMP (occurs in fibroblast) PMID:12504013; IMP PMID:12615897
- Pot1a (protection of telomeres 1A): acts upstream of or within, IGI with Pot1b PMID:17053789; IGI with Trp53 PMID:17053789

Genes annotated directly: involved in, IEA (20):
- H2al1b (H2A histone family member L1B)
- H2al1e (H2A histone family member L1E)
- H2al1j (H2A histone family member L1J)
- H2al1k (H2A histone family member L1K)
- H2al1m (H2A histone family member L1M)
- H2al1n (H2A histone family member L1N)
- H2al1o (H2A histone family member L1O)
- Haspin (histone H3 associated protein kinase)
- Ino80 (INO80 complex subunit)
- Prm2 (protamine 2)
- Pttg1 (pituitary tumor-transforming gene 1)
- Smc1a (structural maintenance of chromosomes 1A)
- Smc1b (structural maintenance of chromosomes 1B)
- Smc2 (structural maintenance of chromosomes 2)
- Smc3 (structural maintenance of chromosomes 3)
- Smc4 (structural maintenance of chromosomes 4)
- Smc5 (structural maintenance of chromosomes 5)
- Smchd1 (SMC hinge domain containing 1)
- Terf1 (telomeric repeat binding factor 1)
- Wapl (WAPL cohesin release factor)
